# VEZF1 (vascular endothelial zinc finger 1)

Organism: Homo sapiens
Source: ChEA3 tissue library, skin
Content: genes co-expressed with the factor in samples of this tissue

Co-expressed genes (300):
IFIT1P1, EIF5AP3, CTD-2613O8.1, SUGT1P2, ATP6V0E1P1, RPSAP13, AKIRIN2P1, BANF1P1, NPM1P9, MLH3, DCAF10, OPN1MW, AC026271.5, RP11-277I20.3, RP13-210D15.9, NRG4, CALML4, ZNF717, ZFP69, E2F2, GPANK1, AGKP1, RPL23AP32, MTCO2P19, RIOK1,
RP11-391J13.1, RP3-365I19.2, ATAD5, RPL23AP39, BRCA1, IQCB1, UQCRHP3, DAB1, IL15RA, MTFR1, TAF3, STRAP, RP11-397A15.4, ASIC3, NFE2L2, CRELD2, TRIM45, RASGRP4, SIRT4, UBE2Q2P1, RP1-73A14.1, TATDN2P2, AMZ2P1, NPIPA5, PEAR1,
RMI2, MLYCD, USP14, CHAF1A, AP000275.65, CEP97, APC, MDH1B, NEMP2, MROH8, MED1, ST13P18, RNGTT, NPIPB1P, SIDT2, RPS14P4, KB-1683C8.1, TBC1D5, HMGB1P14, HMGN1P38, GRTP1, RNF214, DDX1, KDM5A, MTND2P16,
WHAMMP2, RUSF1, KLF3P1, THRAP3, PRR5-ARHGAP8, KCNMB3, TIGD7, STX1B, TRNT1, RPS15AP10, CENPU, ARHGAP21, KRT90P, DDX46, POLD3, TCF12, RPS11P5, CRNKL1, SEPTIN2, PHIP, RP11-70F11.2, LHFPL6, PHKB, RP5-966M1.7, CCDC73,
SMIM10L1, INIP, MTUS2, ARL13A, CEP295, RP11-706O15.8, TEAD1, ADAMTS3, RP11-287D1.3, NPM1P17, FRMD5, ALPK2, SCN8A, RP11-404E12.1, EHBP1, WASHC2A, ZNF876P, FAN1, GLI3, CPT2, SYT11, MT1M, GORASP2, RPL21P41, PSMF1,
KIF3B, PATL1, NUP98, LSM6P2, RBM4B, RAB23, RPL32P34, SAPCD1, MANEA, CDADC1, RP3-468K18.5, NCOA6, SANBR, HPS4, TRIM60, UTP23, AC002543.2, RP11-613F7.1, MPPE1, POU5F1P5, IGBP1P1, PARVA, ZC3H15, MARVELD1, ITSN1,
PSD3, RP11-757C15.4, RP11-314N13.10, PCDHGA1, CTD-2583A14.11, PDIA5, AP3M1, UBE2J1, MTND2P24, ARHGEF19, DHRSX, SEC62, TGFBR1, HNRNPCP8, RP11-397G5.2, SLFN12, ZBTB14, ZNF639, TTC28, CNRIP1, ACTN4P1, HCN3, POP4, ADGRA3, ROCK2,
BPNT2, PCYOX1, HSP90B1, VIRMA, RP11-578F21.1, ARCN1, ATP5PDP2, RP11-39C10.1, SLC12A8, RP11-8P13.1, SEPTIN11, C3orf49, YWHAQ, SLC38A4, ZC3H7A, CPNE5, ZMAT3, RHOBTB3, RP11-42D20.1, DYNLT2B, PRRX1, CCDC88A, TTC17, PRR13P5, RGS17,
RBMS3, AC244489.1, PCNX4, CORO2B, RP11-851M3.1, TTLL10, ANTXR1, SNX9, PCDHGC4, RP3-340B19.2, RP11-174O3.3, HMGN1P10, DCLK2, FNDC3B, KIRREL1, DNAJC13, AC013429.4, LMNB1, LRRC15, TGOLN2, RPS20P1, HIF1A, NSRP1, PMP22, SHISAL1,
ACAP2, MT-ND4L, RFX4, ABCC3, MBOAT1, WASHC2C, AKT3, ZNF532, CSGALNACT2, MXRA5, PJA1, GLT8D1, ZSWIM9, XXBAC-BPG111L9.8, AMPH, ENY2, RAPH1, SPSB4, TPM4, DNA2, RCN1, RBFOX2, MAP4K4, SMC3, GOLM2,
ASPH, ZFR, TMEM169, DOP1A, GCLM, ZNF180, GNG2, TEX11, RP11-44D5.1, WWC2, NTF3, DNAAF9, BEND7, TMEM106A, TMEM245, NPIPA8, BBS10, LSM12P1, RGMB, ANGPTL2, ICE1, FBXL7, PDGFRA, FIP1L1, SH3BP5,
ITGB1, TOX, LMAN1, NHSL2, ANKRD36C, DCST2, GLG1, ATF7, AC016142.1, AC104981.1, AL133335.1, E2F3P2, PEG10, CALU, FUT6, OTUD4, ANKRD40, TMEM181, SLC16A4, ITGA4, NFKBID, PTN, RUNX2, LILRB1, SPRED2
